Organism: Sus scrofa
Source: Gene Ontology annotations
Aspect: biological process
Evidence codes: IEA electronic annotation

Genes annotated directly (1):
- TRPV1 (transient receptor potential cation channel subfamily V member 1): involved in, IEA

GO term: response to capsazepine
Any process that results in a change in state or activity of a cell or an organism (in terms of movement, secretion, enzyme production, gene expression, etc.) as a result of a capsazepine stimulus.
Identifier: GO:1901594
Parent terms: is a response to nitrogen compound; is a response to oxygen-containing compound
